vanadium ion transmembrane transporter activity (GO:0015100)
Mus musculus, miEAA, GO Annotations indirect mature

microRNAs (17):
mmu-miR-1193-5p mmu-miR-132-3p mmu-miR-15a-5p mmu-miR-1839-5p mmu-miR-1967 mmu-miR-212-3p mmu-miR-298-5p mmu-miR-329-3p mmu-miR-362-3p mmu-miR-379-5p mmu-miR-466f-3p mmu-miR-466i-3p mmu-miR-467f mmu-miR-582-5p mmu-miR-669f-3p mmu-miR-709 mmu-miR-804
